# NSC336628

Organism: Homo sapiens
Source: DSigDB
Evidence: PubChem bioassay activity

Targets (5):
- CASP3 (caspase 3)
- PPP1CA (protein phosphatase 1 catalytic subunit alpha)
- SENP6 (SUMO specific peptidase 6)
- SENP7 (SUMO specific peptidase 7)
- SENP8 (SUMO peptidase family member, NEDD8 specific)
